Organism: Homo sapiens
Source: Enrichr library Rare Diseases GeneRIF Gene Lists
Set type: genes associated with a disease
Resource: https://www.ncbi.nlm.nih.gov/gene/about-generif

Genes (10):
PYGM, SLC2A4, NFE2L2, ACE, AMPD1, MSTN, SLC16A4, CPT2, GAA, IGF1

Gene set: Glycogen storage disease type 0 muscle
